Organism: Mus musculus
Source: Mouse Genome Informatics, Mammalian Phenotype annotations of single-gene genotypes

Genes whose perturbation gives this phenotype (1):
- Hspg2 (perlecan (heparan sulfate proteoglycan 2)): Hspg2<tm1Ref>/Hspg2<tm1Ref> PMID:16873583

Further genes annotated to more specific terms (4):
- B4gat1 (beta-1,4-glucuronyltransferase 1)
- Crppa (CDP-L-ribitol pyrophosphorylase A)
- Foxc1 (forkhead box C1)
- Pomgnt2 (protein O-linked mannose beta 1,4-N-acetylglucosaminyltransferase 2)

Phenotype: abnormal radial glial cell endfoot morphology
any structural anomaly of the tip of the elongated basal process that extends from the cell body of a radial glial cell through the entire cortical wall; the tip of the basal process, known as the basal endfoot, attaches to the pial basement membrane
Identifier: MP:0020390
Synonyms: abnormal radial glial endfeet; abnormal radial glial endfoot
Parent terms: is a abnormal radial glial cell morphology
Child terms with annotated genes: radial glial endfoot detachment (4)
